Curated gene-disease associations, DisGeNET
Organism: Homo sapiens

Keratosis Linearis with Ichthyosis Congenita and Sclerosing Keratoderma: POMP
Keratosis of Greither: KRT1, KRT9
Keratosis palmoplantaris papulosa: AAGAB, COL14A1
Keratosis palmoplantaris striata 1: DSG1
Keratosis palmoplantaris striata 3: KRT1
Keratosis pilaris decalvans: MBTPS2, SAT1, LRP1
Kernicterus: UGT1A1
Keutel syndrome: MGP
Kienbock Disease: MMP2
King Denborough syndrome: RYR1
Kininogen Deficiency, Total: KNG1
Kinsbourne Syndrome: POMC
Klein's Syndrome: PAX3, SNAI2
Kleine-Levin Syndrome: HLA-DQB1
Klippel Feil syndrome recessive type: MEOX1
Klippel-Feil Syndrome: GDF6, MEOX1, GDF3
Klippel-Feil anomaly: MEOX1
Klippel-Trenaunay-Weber Syndrome: AGGF1
Kniest dysplasia: COL2A1
Knobloch Syndrome, Type I: COL18A1
Knobloch syndrome: COL18A1
Knuckle pads, leuconychia and sensorineural deafness: GJB2
Kohlschutter Tonz syndrome: ROGDI, SLC13A5
Kosaki overgrowth syndrome: PDGFRB
Kowarski syndrome: GH1
Krause-Kivlin syndrome: B3GLCT, B3GALT1
Kuru: PRNP
Kuskokwim disease: FKBP10
Kyphosis/scoliosis (in some patients): ACTG1
L-2-HYDROXYGLUTARIC ACIDURIA: L2HGDH
L-2-hydroxyglutaric acidemia: L2HGDH
L-FERRITIN DEFICIENCY: FTL
LACRIMAL DUCT DEFECT: IGSF3
LAMB-SHAFFER SYNDROME: SOX5
LANGUAGE DELAY AND ATTENTION DEFICIT-HYPERACTIVITY DISORDER/COGNITIVE IMPAIRMENT WITH OR WITHOUT CARDIAC ARRHYTHMIA: GNB5
LATE-ONSET RETINAL DEGENERATION (disorder): C1QTNF5
LATERAL MENINGOCELE SYNDROME: NOTCH3
LAURIN-SANDROW SYNDROME: LMBR1, PITX1
LEAD POISONING, SUSCEPTIBILITY TO: ALAD
LEBER CONGENITAL AMAUROSIS 10 (disorder): CEP290
